Organism: Rattus norvegicus
Source: miEAA, miRWalk GO mature

microRNAs (2):
rno-miR-327, rno-miR-7a-5p

microRNA set: GO0051938 l glutamate import
